Organism: Xenopus laevis
Source: Alliance of Genome Resources disease annotations
Evidence codes: IEA electronic annotation

Associated genes (1):
- rsph3.L (radial spoke head 3 L homeolog): implicated via orthology, IEA based on RSPH3 (Hsa)

Disease: primary ciliary dyskinesia 32
A primary ciliary dyskinesia that is characterized by autosomal recessive inheritance with near absence of radial spokes, respiratory distress in term neonates, impaired mucociliary clearance, chronic respiratory infections, bronchiectasis, and infertility and has material basis in homozygous or compound heterozygous mutation in the RSPH3 gene on chromosome 6q25.
Identifier: DOID:0110603
Synonyms: CILD32; CILIARY DYSKINESIA, PRIMARY, 32, WITHOUT SITUS INVERSUS
Parent terms: is a primary ciliary dyskinesia
